Nosip
Mus musculus, miEAA, miRTarBase mature

microRNAs (6):
mmu-miR-1946a, mmu-miR-10b-5p, mmu-miR-665-3p, mmu-miR-706, mmu-miR-339-5p, mmu-miR-10a-5p
